Organism: Homo sapiens
Source: Alliance of Genome Resources disease annotations
Evidence codes: IAGP association of genotype and phenotype

Associated genes (1):
- SLC25A13 (solute carrier family 25 member 13): implicated, IAGP PMID:11153906; IAGP PMID:10369257; IAGP

Disease: adult-onset type II citrullinemia
A citrullinemia characterized by the sudden onset of various neuropsychologic symptoms such as disorientation, abnormal behavior, convulsions, and coma due to hyperammonemia that has material basis in homozygous or compound heterozygous mutation in the SLC25A13 gene on chromosome 7q21.
Identifier: DOID:0070342
Synonyms: AACD; Adult-Onset Citrullinemia Type 2; CDAA; citrin deficiency, adolescent- or adult-onset; CTLN2; Late-Onset Citrullinemia
Parent terms: is a Citrullinemia Type 2
